Organism: Homo sapiens
Source: Harmonizome dataset GO Molecular Function Annotations 2025
Set type: molecular function
Association: gene-molecular function associations from curated gene annotations
Measurement: association by literature curation

Genes (24):
- CACNA1C (calcium voltage-gated channel subunit alpha1 C)
- CACNA1D (calcium voltage-gated channel subunit alpha1 D)
- CNKSR3 (CNKSR family member 3)
- DAG1 (dystroglycan 1)
- KCNA5 (potassium voltage-gated channel subfamily A member 5)
- KCNN2 (potassium calcium-activated channel subfamily N member 2)
- LDB3 (LIM domain binding 3)
- MYOT (myotilin)
- MYPN (myopalladin)
- NOL6 (nucleolar protein 6)
- PALLD (palladin, cytoskeletal associated protein)
- PDLIM1 (PDZ and LIM domain 1)
- PDLIM2 (PDZ and LIM domain 2)
- PDLIM3 (PDZ and LIM domain 3)
- PDLIM4 (PDZ and LIM domain 4)
- PDLIM5 (PDZ and LIM domain 5)
- PDLIM7 (PDZ and LIM domain 7)
- PKD2L1 (polycystin 2 like 1, transient receptor potential cation channel)
- PPARG (peroxisome proliferator activated receptor gamma)
- PRICKLE4 (prickle planar cell polarity protein 4)
- PRKD2 (protein kinase D2)
- RARA (retinoic acid receptor alpha)
- SYNPO2 (synaptopodin 2)
- TTR (transthyretin)

Gene set: alpha-actinin binding
Interacting selectively and non-covalently with alpha-actinin, one of a family of proteins that cross-link F-actin as antiparallel homodimers. Alpha-actinin has a molecular mass of 93-103 KDa; at the N-terminus there are two calponin homology domains, at the C-terminus there are two EF-hands. These two domains are connected by the rod domain. This domain is formed by triple-helical spectrin repeats. (Gene Ontology, GO_0051393)
Link: http://amigo.geneontology.org/amigo/term/GO:0051393
